GO term: deaminase activity
Species: Candida dubliniensis CD36
Database: Gene Ontology annotations
Description: Catalysis of the removal of an amino group from a substrate, producing a substituted or nonsubstituted ammonia (NH4+/NH2R).
Identifier: GO:0019239
Parent terms: is a hydrolase activity, acting on carbon-nitrogen (but not peptide) bonds
Child terms with annotated genes: adenosine deaminase activity (2); glucosamine-6-phosphate deaminase activity (1)
Aspect: molecular function
Evidence codes: IEA electronic annotation

Genes annotated directly (2):
- CD36_18110 (AMP deaminase): enables, IEA
- AAH1 (adenine deaminase): enables, IEA

Further genes annotated to more specific terms (3):
CD36_07670, CD36_70340, NAG1
